GO term: telomere maintenance via recombination
Species: Canis lupus familiaris
Database: Gene Ontology annotations
Description: Any recombinational process that contributes to the maintenance of proper telomeric length.
Identifier: GO:0000722
Parent terms: is a telomere maintenance; is a mitotic recombination
Child terms with annotated genes: telomeric DNA-containing double minutes formation (2)
Aspect: biological process
Evidence codes: IBA biological aspect of ancestor; IEA electronic annotation

Genes annotated directly (5):
- RAD50 (RAD50 double strand break repair protein): involved in, IBA; IEA
- RAD51 (RAD51 recombinase): involved in, IEA
- RAD51C (RAD51 paralog C): involved in, IEA
- TEP1 (telomerase associated protein 1): involved in, IBA; IEA
- XRCC3 (X-ray repair cross complementing 3): involved in, IBA; IEA

Further genes annotated to more specific terms (2):
- ERCC4 (ERCC excision repair 4, endonuclease catalytic subunit)
- XRCC1 (X-ray repair cross complementing 1)
